Organism: Gallus gallus
Source: Gene Ontology annotations
Aspect: biological process
Evidence codes: IEA electronic annotation

Genes annotated directly: involved in, IEA (4):
PTPN22, RSAD2, SLC15A4, TASL

GO term: positive regulation of toll-like receptor 7 signaling pathway
Any process that activates or increases the frequency, rate, or extent of toll-like receptor 7 signaling pathway.
Identifier: GO:0034157
Synonyms: positive regulation of TLR7 signaling pathway; positive regulation of toll-like receptor 7 signalling pathway
Parent terms: is a regulation of toll-like receptor 7 signaling pathway; is a positive regulation of pattern recognition receptor signaling pathway; is a positive regulation of intracellular signal transduction
Regulates: positively regulates toll-like receptor 7 signaling pathway
